Organism: Gallus gallus
Source: miEAA, miRBase Seed family mature

microRNAs (1):
- gga-miR-12258-5p

microRNA set: GCACGGC
